abnormality of hair texture
Homo sapiens, Harmonizome dataset HPO Gene-Disease Associations

An abnormality of the texture of the hair. (Human Phenotype Ontology, HP_0010719)

Link: http://compbio.charite.de/hpoweb/showterm?id=HP:0010719
Set type: phenotype
Association: gene-phenotype associations by mapping disease genes to disease phenotypes
Measurement: association by data aggregation

Genes (116):
PQBP1, FOXG1, SNX10, EFNB1, DSG4, PLOD3, KRT71, SKIC3, MSX1, ST14, SNRPE, HR, PIGL, CDSN, RIT1, TRPS1, PTPN11, GJA1, TINF2, ALX4, WNT10A, SATB2, SPINK5, KANSL1, LIPH,
SMAD4, GJB6, EDA, TNFSF11, BRAF, MED12, SUOX, IFT122, PYCR1, LIG4, SKIC2, MAP2K2, ERCC2, KRT86, NSD1, DCAF17, GTF2H5, ATP7A, HRAS, DLX3, KRT17, PKP1, NRAS, KRT85, MPLKIP,
NECTIN1, TCIRG1, RMRP, ASL, HGSNAT, CLCN7, KAT6B, DSC2, NOTCH2, KRT83, GAN, COL3A1, INSR, PCNT, TP63, KRT74, IKBKG, OFD1, RPL21, CBS, CDH3, NTNG1, RAF1, KRAS, IFT43,
FLNA, NAGLU, SUMF1, ASXL1, GJB2, SOS1, EDARADD, ATP6V0A2, KRT81, ERCC6, SLC7A7, SMARCAL1, SGSH, HPD, ZMPSTE24, DSP, CDKL5, GNS, BCS1L, JUP, NBAS, ERCC8, EPHX1, NAA10, MAP2K1,
RPS6KA3, SEC23A, OCRL, APCDD1, EBP, TMCO1, PORCN, NSUN2, A2ML1, ERCC3, EPS8L3, LPAR6, VPS13B, EDAR, MECP2, EZH2
